GO term: geranyl diphosphate metabolic process
Species: Canis lupus familiaris
Database: Gene Ontology annotations
Description: The chemical reactions and pathways involving geranyl diphosphate, the universal precursor of the monoterpenes.
Identifier: GO:0033383
Synonyms: geranyl diphosphate metabolism; geranyldiphosphate metabolic process
Parent terms: is a phospholipid metabolic process; is a terpenoid metabolic process
Aspect: biological process
Evidence codes: IEA electronic annotation

Genes annotated directly (1):
- PLPP6 (phospholipid phosphatase 6): involved in, IEA
